Curated Gene Ontology annotations of one organism
Evidence codes: ISS sequence or structural similarity

identical protein binding (molecular function, GO:0042802)
- MSTN (Growth/differentiation factor 8): enables, ISS

myoblast migration involved in skeletal muscle regeneration (biological process, GO:0014839)
- MSTN: involved in, ISS

positive regulation of lamellipodium assembly (biological process, GO:0010592)
- MSTN: involved in, ISS

positive regulation of macrophage chemotaxis (biological process, GO:0010759)
- MSTN: involved in, ISS

extracellular region (cellular component, GO:0005576)
- MSTN: located in, ISS

mitochondrial inner membrane (cellular component, GO:0005743)
- MT-CYB (Cytochrome b): located in, ISS

Organism: Hemitragus jemlahicus
